Myc
Rattus norvegicus, miEAA, miRTarBase mature

microRNAs (2):
rno-let-7a-5p, rno-miR-18a-5p
